Phenotype: increased microglial cell activation
Species: Mus musculus
Database: Mouse Genome Informatics, Mammalian Phenotype annotations of single-gene genotypes
Description: increase in the change in morphology and behavior of a microglial cell resulting from exposure to a cytokine, chemokine, cellular ligand, or soluble factor, during the maturation to the fully active phagocytic form
Identifier: MP:0020448
Parent terms: is a abnormal microglial cell activation

Genes whose perturbation gives this phenotype (17):
- Cyp4v3 (cytochrome P450, family 4, subfamily v, polypeptide 3): Cyp4v3<em1Xsu>/Cyp4v3<em1Xsu> PMID:35230417
- Fam76b (family with sequence similarity 76, member B): Fam76b<Gt(IST14004H1)Tigm>/Fam76b<Gt(IST14004H1)Tigm> PMID:37643469
- Mirc40: Mirc40<tm1Jzb>/Mirc40<tm1Jzb> PMID:28559309
- Tnfaip3 (tumor necrosis factor, alpha-induced protein 3): Tnfaip3<m1Apb>/Tnfaip3<m1Apb> PMID:35464428
- Cln3 (CLN3 lysosomal/endosomal transmembrane protein, battenin): Cln3<em1Dprc>/Cln3<em1Dprc> PMID:32601357
- Matr3 (matrin 3): Matr3<em1Tcp>/Matr3<em1Tcp> PMID:33082323
- Pcare (photoreceptor cilium actin regulator): Pcare<tm1Kpal>/Pcare<tm1Kpal> PMID:25616964
- Prcd (photoreceptor disc component): Prcd<tm1Vya>/Prcd<tm1Vya> PMID:31189593
- Adcyap1 (adenylate cyclase activating polypeptide 1): Adcyap1<tm1Clw>/Adcyap1<tm1Clw> PMID:23500093
- Vps54 (VPS54 GARP complex subunit): Vps54<wr>/Vps54<wr> PMID:20643756
- Susd4 (sushi domain containing 4): Susd4<tm1Lex>/Susd4<tm1Lex> PMID:32179479
- Npc1 (NPC intracellular cholesterol transporter 1): Npc1<nmf164>/Npc1<nmf164> PMID:22048958; Npc1<m1N>/Npc1<m1N> PMID:19056848; Npc1<m1N>/Npc1<m1N> PMID:26019327; 1 more
- Rsph9 (radial spoke head 9 homolog (Chlamydomonas)): Rsph9<em1Jwji>/Rsph9<em1Jwji> PMID:32709945
- Ptpn6 (protein tyrosine phosphatase, non-receptor type 6): Ptpn6<me>/Ptpn6<me> PMID:14987753
- Prph2 (peripherin 2): Prph2<em1Sal>/Prph2<em1Sal> PMID:37914688
- Nr1h2 (nuclear receptor subfamily 1, group H, member 2): Nr1h2<tm1.1Gstr>/Nr1h2<tm1.1Gstr> PMID:31371497
- Ss18l1 (SS18, nBAF chromatin remodeling complex subunit like 1): Ss18l1<em1Zqi>/Ss18l1<em1Zqi> PMID:30976389; Ss18l1<em1Zqi>/Ss18l1<+> PMID:30976389; Ss18l1<em2Zqi>/Ss18l1<em2Zqi> PMID:30976389
